GOBP_SENSORY_PERCEPTION
Mus musculus, MSigDB 2026.2.Mm, GO biological process

sensory perception

Exact source: GO:0007600

Members (1998):
Abca4, Acp3, Adcy3, Adgrv1, Adora1, Adra2a, Alg10, Alms1, Aloxe3, Ankfn1, Ankrd24, Ano1, Ano9, Aqp1, Aqp4, Arr3, Arrb1, Arrb2, Asic1, Asic2, Asic3, Atf6, Atp2b2, Atp6v0a4, Atp6v1b1,
Atp8a2, Atp8b1, Atpsckmt, Axin1, Azgp1, B2m, B3gnt2, Bace1, Barhl1, Bbs1, Bbs10, Bbs2, Bbs4, Best1, Best2, Blvra, Bpifb9a, Bpifb9b, Bsnd, Btbd9, C3, Cabp1, Cabp2, Cabp4, Cabp5,
Cacna1d, Cacna1e, Cacna1f, Cacna2d4, Cacnb2, Cacnb3, Cacnb4, Calca, Calhm1, Calhm3, Car6, Cartpt, Casp3, Ccdc154, Ccdc50, Ccdc66, Ccl2, Ccl3, Ccn3, Ccr2, Cd36, Cdc14a, Cdh1, Cdh23, Cdk5,
Cdkn1b, Cdkn2d, Ceacam16, Cemip, Cep250, Cfh, Chd7, Chrna10, Chrna4, Chrna5, Chrna7, Chrna9, Chrnb2, Clic5, Cln5, Cln6, Cln8, Clrn1, Clrn2, Clrn3, Cnga1, Cnga2, Cnga3, Cnga4, Cngb1,
Cngb3, Cntn5, Coch, Col11a1, Col11a2, Col1a1, Col2a1, Col6a1, Comt, Cpeb3, Crb1, Cryaa, Cryba1, Cryba2, Cryba4, Crybb1, Crybb2, Crybb3, Crybg3, Cryga, Crygb, Crygc, Crygd, Cryge, Crygf,
Crygn, Crygs, Crym, Ctss, Cxcl12, Cxcr4, D130043K22Rik, Dcdc2a, Ddit3, Diaph3, Disc1, Dlg2, Dmxl2, Dnajc19, Dram2, Drd2, Drgx, Elfn1, Elmod3, Enpp1, Epas1, Ephb1, Eps8l2, Epyc, Espnl,
Eya4, Fabp5, Fam107b, Fbxo11, Ffar4, Fgfr1, Filip1, Fto, Fxn, Fyn, Fzd2, Fzd4, Gabrb3, Gabrr2, Gbx1, Get1, Gfy, Gip, Gja10, Gja3, Gjb4, Gjb6, Gjc1, Gjc3, Gjd2,
Glra1, Glrb, Gm7609, Gnal, Gnaq, Gnas, Gnat1, Gnat2, Gnat3, Gnb1, Gng13, Gpatch11, Gpr171, Gpr179, Gprc5c, Gpx1, Grap, Grik2, Grin1, Grin2a, Grin2b, Grin2d, Grk1, Grm1, Grm3,
Grm5, Grm6, Grm7, Grm8, Grxcr1, Grxcr2, Gsdme, Guca1a, Guca1b, Gucy2d, Gucy2e, Gucy2f, Hexa, Hexb, Homer2, Hoxa1, Hoxb8, Hoxd1, Hpn, Hsf4, Htr2a, Htr7, Iapp, Ifng, Igf1,
Ikzf2, Il10, Il10ra, Il18, Impg1, Impg2, Itga2, Itpr3, Jag2, Kcna1, Kcna2, Kcnd2, Kcnip3, Kcnj10, Kcnk2, Kcnk4, Kcnk9, Kcnma1, Kcnq1, Kcnq2, Kcnq3, Kcnq4, Kit, Lamb2, Lamc3,
Large1, Lef1, Lhfpl3, Lhfpl4, Lhfpl5, Loxhd1, Lpo, Lrig1, Lrig2, Lrit1, Lrit3, Lrp2, Lxn, Lypd6, Map1a, Mapk1, Mapk3, Marveld2, Mbp, Mc1r, Mecp2, Mfrp, Mgll, Minar2, Mip,
Mir100, Mir106b, Mir107, Mir1195, Mir125b-1, Mir125b-2, Mir130a, Mir130b, Mir140, Mir141, Mir146, Mir146b, Mir148a, Mir148b, Mir149, Mir151, Mir152, Mir16-1, Mir16-2, Mir17, Mir181a-1, Mir181a-2, Mir181c, Mir181d, Mir182,
Mir183, Mir193b, Mir195a, Mir199a-1, Mir199a-2, Mir199b, Mir200a, Mir200b, Mir200c, Mir203, Mir205, Mir206, Mir20a, Mir20b, Mir22, Mir221, Mir222, Mir23a, Mir23b, Mir24-1, Mir24-2, Mir25, Mir27b, Mir28a, Mir296,
Mir298, Mir29a, Mir29b-1, Mir29b-2, Mir301, Mir30b, Mir30d, Mir31, Mir322, Mir324, Mir326, Mir329, Mir331, Mir338, Mir342, Mir345, Mir34a, Mir34c, Mir351, Mir361, Mir383, Mir409, Mir429, Mir434, Mir451a,
Mir455, Mir467a-1, Mir487b, Mir491, Mir497, Mir501, Mir532, Mir542, Mir652, Mir671, Mir674, Mir676, Mir706, Mir711, Mir744, Mir762, Mir770, Mir92-1, Mir92-2, Mir93, Mir96, Mir99b, Mirlet7a-1, Mirlet7d, Mirlet7g,
Mkks, Mme, Mmp24, Mrgpra1, Mrgprd, Mrgprx1, Myc, Myh1, Myh14, Myo15a, Myo1a, Myo3a, Myo3b, Myo5a, Myo6, Myo7a, Myo7b, Nav2, Ndn, Ndufs4, Ngf, Nherf1, Nherf2, Nipbl, Nipsnap1,
Nlgn2, Nmb, Nmu, Nmur2, Nob1, Npr2, Npy1r, Nr2e1, Nr2f6, Nrg1, Ntrk1, Ntsr1, Nxnl2, Nyx, Olfm2, Omp, Opa1, Opa3, Opn1mw, Opn1sw, Opn4, Opn5, Oprk1, Oprl1, Oprm1,
Or10a2, Or10a3, Or10a3b, Or10a3m, Or10a3n, Or10a4, Or10a48, Or10a49, Or10a5, Or10aa1, Or10aa3, Or10ab4, Or10ab5, Or10ac1, Or10ad1, Or10ad1b, Or10ag2, Or10ag52, Or10ag53, Or10ag54, Or10ag56, Or10ag57, Or10ag58, Or10ag59, Or10ag60,
Or10ak11, Or10ak12, Or10ak13, Or10ak14, Or10ak16, Or10ak7, Or10ak8, Or10ak9, Or10al2, Or10al3, Or10al4, Or10al5, Or10al6, Or10al7, Or10am5, Or10b1, Or10c1, Or10d1, Or10d1b, Or10d1c, Or10d3, Or10d4, Or10d4b, Or10d4c, Or10d5,
Or10d5j, Or10g1, Or10g1b, Or10g3, Or10g3b, Or10g6, Or10g7, Or10g9, Or10g9b, Or10h1, Or10h1b, Or10h28, Or10h5, Or10j2, Or10j27, Or10j3, Or10j3b, Or10j5, Or10j7, Or10k2, Or10n1, Or10p1, Or10p21, Or10p22, Or10q1,
Or10q12, Or10q1b, Or10q3, Or10s1, Or10u3, Or10u4, Or10v1, Or10v5, Or10v9, Or10w1, Or10w3, Or10x1, Or10x4, Or10z1, Or11a4, Or11g1, Or11g2, Or11g24, Or11g25, Or11g26, Or11g27, Or11g7, Or11h23, Or11h4, Or11h4b,
Or11h6, Or11h7, Or11i1, Or11j4, Or11l3, Or11m3, Or11n2, Or11q2, Or12d12, Or12d13, Or12d15, Or12d17, Or12d2, Or12e1, Or12e10, Or12e13, Or12e14, Or12e7, Or12e8, Or12e9, Or12j2, Or12j3, Or12j4, Or12j5, Or12k5,
Or12k7, Or12k8, Or13a1, Or13a17, Or13a18, Or13a19, Or13a20, Or13a21, Or13a22, Or13a24, Or13a25, Or13a26, Or13a27, Or13a28, Or13ae2, Or13c25, Or13c3, Or13c7, Or13c7b, Or13c7c, Or13c7d, Or13d1, Or13e8, Or13f5, Or13g1,
Or13j1, Or13l2, Or13n4, Or13p10, Or13p3, Or13p4, Or13p5, Or13p8, Or14a256, Or14a257, Or14a258, Or14a259, Or14a260, Or14c39, Or14c40, Or14c41, Or14c43, Or14c44, Or14c45, Or14c46, Or14j1, Or14j10, Or14j2, Or14j3, Or14j4,
Or14j5, Or14j6, Or14j7, Or14j8, Or14j9, Or14p1, Or1a1, Or1a1b, Or1aa2, Or1ab2, Or1ad1, Or1ad6, Or1ad8, Or1af1, Or1ak2, Or1b1, Or1d2, Or1e1, Or1e16, Or1e17, Or1e19, Or1e1c, Or1e1f, Or1e21, Or1e22,
Or1e23, Or1e25, Or1e26, Or1e29, Or1e30, Or1e31, Or1e32, Or1e33, Or1e34, Or1e35, Or1f12, Or1f19, Or1i2, Or1j1, Or1j10, Or1j11, Or1j12, Or1j13, Or1j14, Or1j15, Or1j16, Or1j17, Or1j18, Or1j19, Or1j20,
Or1j21, Or1j4, Or1l4, Or1l4b, Or1l8, Or1m1, Or1n1, Or1n1b, Or1n2, Or1o1, Or1o11, Or1o2, Or1o3, Or1o4, Or1p1, Or1p1c, Or1q1, Or1r1, Or1s2, Or1x2, Or1x6, Or2a12, Or2a14, Or2a20, Or2a25,
Or2a5, Or2a51, Or2a52, Or2a54, Or2a56, Or2a57, Or2a7, Or2aa1, Or2ab1, Or2ad1, Or2ag1, Or2ag12, Or2ag13, Or2ag15, Or2ag16, Or2ag17, Or2ag18, Or2ag19, Or2ag1b, Or2ag2, Or2ag20, Or2ag2b, Or2ah1, Or2aj4, Or2aj5,
Or2aj6, Or2ak4, Or2ak5, Or2ak6, Or2ak7, Or2at1, Or2at4, Or2av9, Or2b11, Or2b2, Or2b28, Or2b2b, Or2b4, Or2b6, Or2b7, Or2bd2, Or2c1, Or2d2, Or2d2b, Or2d3, Or2d36, Or2d3b, Or2d3c, Or2d4, Or2f1,
Or2f1b, Or2f2, Or2g1, Or2g25, Or2g7, Or2h1, Or2h15, Or2h1b, Or2h2, Or2h2c, Or2i1, Or2j3, Or2j6, Or2k2, Or2l13, Or2l13b, Or2l5, Or2m12, Or2m13, Or2n1, Or2n1b, Or2n1c, Or2n1d, Or2n1e, Or2o1,
Or2p2, Or2q1, Or2r11, Or2r2, Or2r3, Or2t1, Or2t26, Or2t29, Or2t35, Or2t43, Or2t44, Or2t45, Or2t46, Or2t47, Or2t48, Or2t49, Or2t6, Or2v1, Or2v2, Or2w1, Or2w1b, Or2w2, Or2w3, Or2w3b, Or2w4,
Or2w6, Or2y1, Or2y10, Or2y11, Or2y12, Or2y13, Or2y14, Or2y15, Or2y16, Or2y17, Or2y1b, Or2y1c, Or2y1d, Or2y1e, Or2y1f, Or2y1g, Or2y3, Or2y6, Or2y8, Or2z2, Or2z8, Or2z9, Or3a1, Or3a10, Or3a1b,
Or3a1c, Or3a1d, Or3a4, Or4a15, Or4a2, Or4a27, Or4a39, Or4a47, Or4a66, Or4a67, Or4a68, Or4a69, Or4a70, Or4a71, Or4a72, Or4a73, Or4a74, Or4a75, Or4a76, Or4a77, Or4a78, Or4a79, Or4a80, Or4a81, Or4b1,
Or4b12, Or4b13, Or4b1b, Or4b1d, Or4c1, Or4c10, Or4c100, Or4c101, Or4c102, Or4c103, Or4c104, Or4c105, Or4c106, Or4c107, Or4c108, Or4c109, Or4c10b, Or4c11, Or4c110, Or4c111, Or4c112, Or4c113, Or4c114, Or4c115, Or4c116,
Or4c117, Or4c118, Or4c119, Or4c11b, Or4c11c, Or4c12, Or4c120, Or4c121, Or4c122, Or4c123, Or4c124, Or4c125, Or4c126, Or4c127, Or4c12b, Or4c15, Or4c15b, Or4c29, Or4c3, Or4c31, Or4c35, Or4c3d, Or4c52, Or4c58, Or4c99,
Or4d1, Or4d10, Or4d10b, Or4d10c, Or4d11, Or4d2, Or4d2b, Or4d5, Or4d6, Or4e1, Or4e2, Or4e5, Or4f14, Or4f14b, Or4f14c, Or4f14d, Or4f15, Or4f47, Or4f4b, Or4f52, Or4f53, Or4f54, Or4f56, Or4f57, Or4f58,
Or4f59, Or4f6, Or4f60, Or4f61, Or4f62, Or4f7, Or4g16, Or4g17, Or4g7, Or4k1, Or4k15, Or4k15b, Or4k15c, Or4k2, Or4k35, Or4k36, Or4k37, Or4k38, Or4k40, Or4k41, Or4k42, Or4k44, Or4k45, Or4k47, Or4k48,
Or4k49, Or4k5, Or4k51, Or4k52, Or4k6, Or4k77, Or4l1, Or4l15, Or4m1, Or4n4, Or4n4b, Or4n5, Or4p18, Or4p19, Or4p20, Or4p21, Or4p22, Or4p23, Or4p4, Or4p7, Or4p8, Or4q3, Or4s2, Or4s2b, Or4x11,
Or4x13, Or4x6, Or4z4, Or51a10, Or51a24, Or51a25, Or51a39, Or51a43, Or51a5, Or51a6, Or51a7, Or51a8, Or51aa2, Or51aa5, Or51ab3, Or51ac3, Or51af1, Or51ag1, Or51ah3, Or51ai2, Or51b17, Or51b4, Or51b6, Or51b6b, Or51d1,
Or51e1, Or51e2, Or51f1, Or51f1d, Or51f1e, Or51f2, Or51f23, Or51f23b, Or51f5, Or51g1, Or51g2, Or51h1, Or51h5, Or51i1, Or51i2, Or51k1, Or51k2, Or51l14, Or51l4, Or51m1, Or51p1, Or51q1, Or51q1c, Or51r1, Or51s1,
Or51t4, Or51v14, Or51v8, Or52a20, Or52a24, Or52a33, Or52a5, Or52a5b, Or52ab2, Or52ab4, Or52ab7, Or52ac1, Or52ad1, Or52ae7, Or52ae9, Or52b1, Or52b2, Or52b3, Or52b4, Or52b4i, Or52d1, Or52d13, Or52d3, Or52e15, Or52e18,
Or52e19, Or52e19b, Or52e2, Or52e3, Or52e4, Or52e5, Or52e7, Or52e8, Or52e8b, Or52h1, Or52h2, Or52h7, Or52h9, Or52i2, Or52j3, Or52k2, Or52l1, Or52m1, Or52m2, Or52n2, Or52n20, Or52n2b, Or52n2c, Or52n3, Or52n4,
Or52n4b, Or52n5, Or52p1, Or52p2, Or52r1, Or52r1b, Or52r1c, Or52s1, Or52s19, Or52s1b, Or52s6, Or52u1, Or52w1, Or52x1, Or52z1, Or52z12, Or52z13, Or52z14, Or52z15, Or55b10, Or55b3, Or55b4, Or56a3, Or56a3b, Or56a4,
Or56a41, Or56a5, Or56b1, Or56b1b, Or56b2, Or56b34, Or56b35, Or5a1, Or5a21, Or5a3, Or5ac15, Or5ac16, Or5ac17, Or5ac19, Or5ac20, Or5ac21, Or5ac22, Or5ac23, Or5ac24, Or5ac25, Or5ae1, Or5ae2, Or5af1, Or5af2, Or5ak20,
Or5ak22, Or5ak23, Or5ak24, Or5ak25, Or5ak4, Or5al1, Or5al5, Or5al6, Or5al7, Or5an1, Or5an10, Or5an11, Or5an1b, Or5an1c, Or5an6, Or5an9, Or5ap2, Or5aq1, Or5aq1b, Or5aq6, Or5aq7, Or5ar1, Or5as1, Or5au1, Or5b101,
Or5b102, Or5b104, Or5b105, Or5b106, Or5b107, Or5b108, Or5b109, Or5b111, Or5b112, Or5b113, Or5b116, Or5b117, Or5b118, Or5b119, Or5b12, Or5b120, Or5b121, Or5b122, Or5b123, Or5b124, Or5b12b, Or5b21, Or5b24, Or5b3, Or5b94,
Or5b95, Or5b96, Or5b97, Or5b98, Or5b99, Or5bb10, Or5bb12, Or5be3, Or5bh3, Or5bs2, Or5bw2, Or5c1, Or5d14, Or5d16, Or5d18, Or5d20, Or5d3, Or5d35, Or5d36, Or5d37, Or5d38, Or5d39, Or5d40, Or5d41, Or5d43,
Or5d44, Or5d45, Or5d46, Or5d47, Or5e1, Or5g23, Or5g25, Or5g26, Or5g27, Or5g29, Or5g9, Or5h17, Or5h18, Or5h19, Or5h22, Or5h23, Or5h25, Or5h26, Or5i1, Or5j1, Or5j3, Or5k1, Or5k14, Or5k15, Or5k16,
Or5k17, Or5k1b, Or5k3, Or5k8, Or5l13, Or5l14, Or5m10, Or5m10b, Or5m11, Or5m11b, Or5m12, Or5m13, Or5m13b, Or5m3, Or5m3b, Or5m5, Or5m8, Or5m9, Or5m9b, Or5o1, Or5p1, Or5p4, Or5p5, Or5p50, Or5p51,
Or5p52, Or5p53, Or5p54, Or5p55, Or5p56, Or5p57, Or5p58, Or5p59, Or5p6, Or5p60, Or5p61, Or5p62, Or5p63, Or5p64, Or5p66, Or5p67, Or5p68, Or5p69, Or5p70, Or5p72, Or5p73, Or5p76, Or5p78, Or5p79, Or5p80,
Or5p81, Or5t15, Or5t16, Or5t17, Or5t18, Or5t5, Or5t7, Or5t9, Or5v1, Or5v1b, Or5w1, Or5w10, Or5w11, Or5w12, Or5w13, Or5w14, Or5w15, Or5w16, Or5w17, Or5w18, Or5w19, Or5w1b, Or5w20, Or5w22, Or5w8,
Or6a2, Or6aa1, Or6ae1, Or6b1, Or6b13, Or6b2, Or6b2b, Or6b3, Or6b6, Or6b9, Or6c1, Or6c1b, Or6c2, Or6c201, Or6c202, Or6c203, Or6c204, Or6c205, Or6c206, Or6c207, Or6c208, Or6c209, Or6c210, Or6c211, Or6c212,
Or6c213, Or6c214, Or6c215, Or6c216, Or6c217, Or6c219, Or6c2b, Or6c3, Or6c33, Or6c35, Or6c38, Or6c3b, Or6c5, Or6c5b, Or6c5c, Or6c6, Or6c65, Or6c66, Or6c66b, Or6c68, Or6c69, Or6c69b, Or6c69c, Or6c6c, Or6c7,
Or6c70, Or6c74, Or6c75, Or6c76, Or6c76b, Or6c8, Or6c88, Or6c8b, Or6d12, Or6d13, Or6d14, Or6d15, Or6e1, Or6f1, Or6f2, Or6k14, Or6k2, Or6k4, Or6k6, Or6n1, Or6n2, Or6p1, Or6s1, Or6x1, Or6y1,
Or6z1, Or6z3, Or6z5, Or6z6, Or6z7, Or7a35, Or7a36, Or7a37, Or7a38, Or7a39, Or7a40, Or7a41, Or7a42, Or7c19, Or7c70, Or7d10, Or7d11, Or7d9, Or7e165, Or7e166, Or7e168, Or7e169, Or7e170, Or7e173, Or7e174,
Or7e175, Or7e176, Or7e177, Or7e178, Or7g12, Or7g16, Or7g17, Or7g18, Or7g19, Or7g20, Or7g21, Or7g22, Or7g23, Or7g25, Or7g26, Or7g27, Or7g28, Or7g29, Or7g30, Or7g31, Or7g32, Or7g33, Or7g34, Or7g35, Or7h8,
Or7r1, Or8a1b, Or8b1, Or8b101, Or8b12, Or8b12b, Or8b12c, Or8b12i, Or8b1b, Or8b1c, Or8b3, Or8b35, Or8b36, Or8b37, Or8b38, Or8b39, Or8b3b, Or8b4, Or8b40, Or8b41, Or8b42, Or8b43, Or8b44, Or8b46, Or8b47,
Or8b48, Or8b49, Or8b50, Or8b51, Or8b52, Or8b53, Or8b54, Or8b55, Or8b56, Or8b57, Or8b8, Or8b9, Or8c10, Or8c11, Or8c13, Or8c15, Or8c16, Or8c17, Or8c18, Or8c20, Or8c8, Or8c9, Or8d1, Or8d1b, Or8d2,
Or8d23, Or8d2b, Or8d4, Or8d6, Or8g17, Or8g18, Or8g19, Or8g2, Or8g20, Or8g21, Or8g23, Or8g24, Or8g26, Or8g27, Or8g28, Or8g2b, Or8g30, Or8g32, Or8g33, Or8g34, Or8g35, Or8g36, Or8g37, Or8g4, Or8g50,
Or8g51, Or8g52, Or8g53, Or8g54, Or8g55, Or8h10, Or8h6, Or8h7, Or8h8, Or8h9, Or8i2, Or8j3, Or8j3b, Or8j3c, Or8k1, Or8k16, Or8k17, Or8k18, Or8k20, Or8k21, Or8k22, Or8k23, Or8k24, Or8k25, Or8k27,
Or8k28, Or8k3, Or8k30, Or8k32, Or8k33, Or8k35, Or8k37, Or8k38, Or8k39, Or8k3b, Or8k40, Or8k41, Or8k53, Or8s10, Or8s16, Or8s2, Or8s5, Or8s8, Or8u10, Or8u8, Or8u9, Or8w1, Or9a2, Or9a4, Or9a7,
Or9e1, Or9g19, Or9g20, Or9g3, Or9g4, Or9g4b, Or9g8, Or9i1, Or9i14, Or9i16, Or9i1b, Or9i2, Or9k2, Or9k2b, Or9k7, Or9m1, Or9m1b, Or9m2, Or9q1, Or9q2, Or9r3, Or9r7, Or9s13, Or9s14, Or9s15,
Or9s18, Or9s23, Or9s27, Otoa, Otof, Otog, Otogl, Otos, P2rx2, P2rx3, P2rx4, P2rx7, Pawr, Pax6, Pcare, Pcdh15, Pdcl, Pde1c, Pde4a, Pde6a, Pde6b, Pde6c, Pde6d, Pde6g, Pde6h,
Pdyn, Pdzd7, Penk, Pgap1, Phf24, Piezo2, Pigr, Pip, Pirt, Pjvk, Pkd1l3, Pkd2l1, Pkhd1l1, Plcb2, Pnoc, Pomgnt1, Pomk, Pou3f4, Pou4f1, Pou4f2, Pou4f3, Ppef1, Ppef2, Ppt1, Prcd,
Prdm12, Prph2, Prx, Psap, Ptges, Ptprq, Rab28, Rab3a, Rbp4, Rcvrn, Rd3, Rdh10, Rdh11, Rdh12, Rdh8, Reep2, Reep6, Rest, Retreg1, Rgr, Rgs21, Rgs9bp, Rho, Ric8b, Ripor2,
Rnf170, Rom1, Ror1, Rpe65, Rpgr, Rpgrip1, Rpl38, Rrh, Rs1, Rtp1, Rtp2, Rtp3, Rtp4, Sag, Scarb2, Scn10a, Scn11a, Scn1a, Scn2a, Scn3a, Scn4a, Scn5a, Scn8a, Scn9a, Scnn1a,
Scnn1b, Scnn1g, Scrn3, Sema5a, Sema5b, Serpinb6a, Serpinb6b, Serpinb6c, Serpinb6d, Serpinb6e, Serpine2, Shank1, Shank3, Six1, Slc12a2, Slc1a3, Slc24a1, Slc24a4, Slc26a5, Slc38a8, Slc45a4, Slc4a10, Slc4a7, Slc52a3, Slc6a3,
Slitrk6, Smr2, Smr2l, Smr3a, Snai2, Sobp, Sod1, Sox14, Sox2, Spns2, Spry2, Sptbn4, Spx, Srrm4, Strc, Stx4a, Sult2a1, Sult2a2, Sult2a3, Sult2a4, Sult2a5, Sult2a6, Sult2a7, Sult2a8, Sval2,
Syt10, Taar3, Taar4, Taar5, Taar7f, Tac1, Tac4, Tafa4, Tas1r1, Tas1r2, Tas1r3, Tas2r102, Tas2r103, Tas2r104, Tas2r105, Tas2r106, Tas2r107, Tas2r108, Tas2r109, Tas2r110, Tas2r113, Tas2r114, Tas2r115, Tas2r116, Tas2r117,
Tas2r118, Tas2r119, Tas2r120, Tas2r121, Tas2r122, Tas2r123, Tas2r124, Tas2r125, Tas2r126, Tas2r129, Tas2r130, Tas2r131, Tas2r134, Tas2r135, Tas2r136, Tas2r137, Tas2r138, Tas2r139, Tas2r140, Tas2r143, Tas2r144, Tbx1, Tbx18, Tecta, Tectb,
Tfap2a, Th, Thrb, Tjp1, Tlr4, Tmc1, Tmc2, Tmc4, Tmc7, Tmem100, Tmem120a, Tmem150c, Tmem63b, Tmem87a, Tmie, Tmprss3, Tmtc4, Tnf, Tomt, Tprn, Triobp, Trpa1, Trpm1, Trpm8, Trpv1,
Tshz3, Tspear, Ttc8, Tub, Tulp1, Ubr3, Ugt2a1, Ulk4, Ush1c, Ush1g, Ush2a, Usp53, V1ra8, Vmn1r1, Vmn1r10, Vmn1r101, Vmn1r103, Vmn1r104, Vmn1r11, Vmn1r112, Vmn1r113, Vmn1r114, Vmn1r115, Vmn1r116, Vmn1r117,
Vmn1r118, Vmn1r119, Vmn1r12, Vmn1r120, Vmn1r121, Vmn1r122, Vmn1r123, Vmn1r124, Vmn1r125, Vmn1r126, Vmn1r127, Vmn1r128, Vmn1r129, Vmn1r13, Vmn1r14, Vmn1r142, Vmn1r149, Vmn1r15, Vmn1r151, Vmn1r152, Vmn1r157, Vmn1r158, Vmn1r159, Vmn1r16, Vmn1r160,
Vmn1r167, Vmn1r168, Vmn1r169, Vmn1r17, Vmn1r170, Vmn1r171, Vmn1r172, Vmn1r173, Vmn1r174, Vmn1r175, Vmn1r176, Vmn1r177, Vmn1r178, Vmn1r179, Vmn1r18, Vmn1r180, Vmn1r181, Vmn1r183, Vmn1r184, Vmn1r185, Vmn1r188, Vmn1r189, Vmn1r19, Vmn1r191, Vmn1r192,
Vmn1r193, Vmn1r194, Vmn1r195, Vmn1r196, Vmn1r197, Vmn1r198, Vmn1r199, Vmn1r2, Vmn1r20, Vmn1r200, Vmn1r201, Vmn1r202, Vmn1r203, Vmn1r204, Vmn1r205, Vmn1r206, Vmn1r207, Vmn1r208, Vmn1r209, Vmn1r21, Vmn1r210, Vmn1r211, Vmn1r212, Vmn1r213, Vmn1r214,
Vmn1r215, Vmn1r217, Vmn1r218, Vmn1r219, Vmn1r22, Vmn1r220, Vmn1r221, Vmn1r222, Vmn1r223, Vmn1r224, Vmn1r225, Vmn1r226, Vmn1r227, Vmn1r228, Vmn1r229, Vmn1r23, Vmn1r230, Vmn1r231, Vmn1r232, Vmn1r233, Vmn1r234, Vmn1r235, Vmn1r236, Vmn1r237, Vmn1r238,
Vmn1r24, Vmn1r25, Vmn1r257, Vmn1r26, Vmn1r27, Vmn1r28, Vmn1r29, Vmn1r3, Vmn1r30, Vmn1r31, Vmn1r32, Vmn1r33, Vmn1r34, Vmn1r35, Vmn1r36, Vmn1r37, Vmn1r38, Vmn1r39, Vmn1r4, Vmn1r40, Vmn1r41, Vmn1r42, Vmn1r43, Vmn1r44, Vmn1r45,
Vmn1r46, Vmn1r47, Vmn1r48, Vmn1r49, Vmn1r5, Vmn1r50, Vmn1r51, Vmn1r52, Vmn1r53, Vmn1r54, Vmn1r55, Vmn1r56, Vmn1r57, Vmn1r58, Vmn1r59, Vmn1r6, Vmn1r60, Vmn1r61, Vmn1r62, Vmn1r63, Vmn1r64, Vmn1r65, Vmn1r66, Vmn1r67, Vmn1r68,
Vmn1r69, Vmn1r7, Vmn1r70, Vmn1r71, Vmn1r72, Vmn1r73, Vmn1r74, Vmn1r75, Vmn1r76, Vmn1r77, Vmn1r78, Vmn1r79, Vmn1r8, Vmn1r80, Vmn1r81, Vmn1r82, Vmn1r83, Vmn1r84, Vmn1r85, Vmn1r86, Vmn1r87, Vmn1r88, Vmn1r89, Vmn1r9, Vmn1r90,
Vmn1r91, Vmn1r94, Vmn2r1, Vmn2r120, Vmn2r2, Vmn2r26, Vmn2r3, Vmn2r4, Vmn2r5, Vmn2r6, Vmn2r65, Vmn2r7, Vmn2r81, Vmn2r82, Vmn2r83, Vsx1, Wdr1, Wdr47, Wfs1, Whrn, Wnt10b, Zfhx2, Zic2
